microRNA set: multivesicular body organization (GO:0036257)
Species: Mus musculus
Database: miEAA, GO Annotations indirect mature

microRNAs (9):
- mmu-miR-3087-3p
- mmu-miR-3110-5p
- mmu-miR-5125
- mmu-miR-3470b
- mmu-miR-1191a
- mmu-miR-291a-5p
- mmu-miR-804
- mmu-miR-291b-5p
- mmu-miR-511-3p
